# VCAN

Organism: Homo sapiens
Source: Harmonizome dataset Pathway Commons Protein-Protein Interactions
Set type: interacting protein
Association: protein-protein associations from low-throughput or high-throughput protein-protein interaction data
Measurement: association by data aggregation

versican. This gene is a member of the aggrecan/versican proteoglycan family. The protein encoded is a large chondroitin sulfate proteoglycan and is a major component of the extracellular matrix. This protein is involved in cell adhesion, proliferation, proliferation, migration and angiogenesis and plays a central role in tissue morphogenesis and maintenance. Mutations in this gene are the cause of Wagner syndrome type 1. Multiple transcript variants encoding different isoforms have been found for this gene. [provided by RefSeq, Aug 2009] (NCBI Entrez Gene Database, 1462)

Genes (54):
- ADAMTS1 (ADAM metallopeptidase with thrombospondin type 1 motif 1)
- B3GALT6 (beta-1,3-galactosyltransferase 6)
- B3GAT1 (beta-1,3-glucuronyltransferase 1)
- B3GAT2 (beta-1,3-glucuronyltransferase 2)
- B3GAT3 (beta-1,3-glucuronyltransferase 3)
- B4GALT7 (beta-1,4-galactosyltransferase 7)
- CCDC57 (coiled-coil domain containing 57)
- CCL2 (C-C motif chemokine ligand 2)
- CCL20 (C-C motif chemokine ligand 20)
- CCL21 (C-C motif chemokine ligand 21)
- CCL5 (C-C motif chemokine ligand 5)
- CCL8 (C-C motif chemokine ligand 8)
- CD14 (CD14 molecule)
- CD44 (CD44 molecule (IN blood group))
- CHPF (chondroitin polymerizing factor)
- CHPF2 (chondroitin polymerizing factor 2)
- CHST11 (carbohydrate sulfotransferase 11)
- CHST12 (carbohydrate sulfotransferase 12)
- CHST13 (carbohydrate sulfotransferase 13)
- CHST14 (carbohydrate sulfotransferase 14)
- CHST15 (carbohydrate sulfotransferase 15)
- CHST3 (carbohydrate sulfotransferase 3)
- CHST7 (carbohydrate sulfotransferase 7)
- CHST9 (carbohydrate sulfotransferase 9)
- CHSY1 (chondroitin sulfate synthase 1)
- CHSY3 (chondroitin sulfate synthase 3)
- CSGALNACT1 (chondroitin sulfate N-acetylgalactosaminyltransferase 1)
- CSGALNACT2 (chondroitin sulfate N-acetylgalactosaminyltransferase 2)
- CXCL10 (C-X-C motif chemokine ligand 10)
- CXCL12 (C-X-C motif chemokine ligand 12)
- CXCR3 (C-X-C motif chemokine receptor 3)
- DSE (dermatan sulfate epimerase)
- DSEL (dermatan sulfate epimerase like)
- FBLN1 (fibulin 1)
- FBLN2 (fibulin 2)
- FBN1 (fibrillin 1)
- GXYLT1 (glucoside xylosyltransferase 1)
- HAPLN1 (hyaluronan and proteoglycan link protein 1)
- HSFX1 (heat shock transcription factor family, X-linked 1)
- IARS2 (isoleucyl-tRNA synthetase 2, mitochondrial)
- ITGA4 (integrin subunit alpha 4)
- ITGB1 (integrin subunit beta 1)
- MMP9 (matrix metallopeptidase 9)
- PF4 (platelet factor 4)
- PLA2G2A (phospholipase A2 group IIA)
- PSME3IP1 (proteasome activator subunit 3 interacting protein 1)
- SELL (selectin L)
- SELP (selectin P)
- SELPLG (selectin P ligand)
- SRGN (serglycin)
- TNR (tenascin R)
- UBC (ubiquitin C)
- UST (uronyl 2-sulfotransferase)
- XCL1 (X-C motif chemokine ligand 1)

Link: http://www.ncbi.nlm.nih.gov/gene/1462
